GO term: T-bar
Species: Drosophila melanogaster
Database: Gene Ontology annotations
Description: A T-shaped presynpatic density. These are common in arhropod central nervous systems.
Identifier: GO:0098986
Parent terms: is a presynaptic density
Aspect: cellular component
Evidence codes: IDA direct assay

Genes annotated directly (1):
- brp (bruchpilot): located in, IDA PMID:19596851; IDA PMID:20980589; IDA PMID:23960145; IDA PMID:25130366
